GO term: negative regulation of cardiac muscle cell proliferation
Species: Rattus norvegicus
Database: Gene Ontology annotations
Description: Any process that stops, prevents, or reduces the frequency, rate or extent of cardiac muscle cell proliferation.
Identifier: GO:0060044
Synonyms: negative regulation of heart muscle cell proliferation
Parent terms: is a negative regulation of cell population proliferation; is a negative regulation of cardiac muscle tissue growth; is a regulation of cardiac muscle cell proliferation
Regulates: negatively regulates cardiac muscle cell proliferation
Aspect: biological process
Evidence codes: IEA electronic annotation; IMP mutant phenotype; ISO sequence orthology; ISS sequence or structural similarity

Genes annotated directly (9):
- Nog (noggin): involved in, ISS; ISO
- Gja1 (gap junction protein, alpha 1): involved in, IMP PMID:19377854
- Tgfbr2 (transforming growth factor, beta receptor 2): involved in, IMP PMID:15537505
- Tbx5 (T-box transcription factor 5): involved in, ISS; ISO
- Cited2 (Cbp/p300 interacting transactivator with ED-rich tail 2): involved in, IMP (occurs in ventricular cardiac muscle cell) PMID:26240138
- Apc (APC regulator of WNT signaling pathway): involved in, IMP PMID:28948298
- Mir1 (microRNA 1): acts upstream of or within, ISO | involved in, ISO
- Kcnk2 (potassium two pore domain channel subfamily K member 2): involved in, IMP PMID:24705172
- Pten (phosphatase and tensin homolog): involved in, IMP PMID:30783439; IEA; ISO

Genes annotated directly: acts upstream of or within, ISO (5):
- Mapk11 (mitogen-activated protein kinase 11)
- Sav1 (salvador family WW domain containing protein 1)
- Hdac2 (histone deacetylase 2)
- Tp73 (tumor protein p73)
- Cxadr (CXADR cell adhesion molecule)

Genes annotated directly: involved in, ISO (4):
- Mir1a-1 (microRNA 1a-1)
- Mir873 (microRNA 873)
- Rbp4 (retinol binding protein 4)
- Vgll4 (vestigial-like family member 4)
